Organism: Mus musculus
Source: miEAA, GO Annotations indirect mature

microRNAs (1):
mmu-miR-425-5p

microRNA set: proton-transporting ATP synthase complex (GO:0045259)
